GO term: protein transport from ciliary membrane to plasma membrane
Species: Canis lupus familiaris
Database: Gene Ontology annotations
Description: The directed movement of protein from ciliary membrane to plasma membrane.
Identifier: GO:1903445
Parent terms: is a protein transport within lipid bilayer; is a establishment of protein localization to plasma membrane; is a protein localization to plasma membrane
Aspect: biological process
Evidence codes: IEA electronic annotation

Genes annotated directly (1):
- RILPL2 (Rab interacting lysosomal protein like 2): involved in, IEA
